Organism: Danio rerio
Source: ZFIN single-gene phenotypes, by affected structure or process
Aspect: biological process

Genes whose perturbation gives this phenotype (1):
- depdc1b (DEP domain containing 1B): (disrupted) WT + MO1-depdc1b ZDB-PUB-141203-28

Further genes annotated to more specific terms (9):
- cdh2 (cadherin 2, type 1, N-cadherin (neuronal))
- cdk5rap3 (CDK5 regulatory subunit associated protein 3)
- cetn4 (centrin 4)
- llgl1 (LLGL scribble cell polarity complex component 1)
- mybl2b (MYB proto-oncogene like 2b)
- pals1a (protein associated with LIN7 1, MAGUK p55 family member a)
- rb1 (retinoblastoma 1)
- rnu12 (RNA, U12 small nuclear)
- wdr36 (WD repeat domain 36)

Phenotype: mitotic cell cycle phase transition
The cell cycle process by which a cell commits to entering the next mitotic cell cycle phase.
Identifier: GO:0044772
Parent terms: is a cell cycle phase transition; is a mitotic cell cycle process
Child terms with annotated genes: G1/S transition of mitotic cell cycle (1); G2/M transition of mitotic cell cycle (2); exit from mitosis (6)
